Organism: Mus musculus
Source: Gene Ontology annotations
Aspect: cellular component
Further genes annotated only to more specific terms: 719
Evidence codes: EXP inferred from experiment; IBA biological aspect of ancestor; IDA direct assay; IEA electronic annotation; IMP mutant phenotype; IPI physical interaction; ISO sequence orthology; ISS sequence or structural similarity; TAS traceable author statement

Genes annotated directly (115):
- Becn1 (beclin 1, autophagy related): located in, EXP PMID:25275521; IEA; ISO
- Fyn (Fyn proto-oncogene, Src family tyrosine kinase): located in, IDA PMID:17623777; IEA; ISO
- Tfrc (transferrin receptor): located in, IDA PMID:11092755; IDA PMID:14562105; IDA PMID:14668490; IDA PMID:14718562; 6 more
- Pld1 (phospholipase D1): located in, ISO PMID:14718562
- Spast (spastin): colocalizes with, ISS; ISO | located in, ISS; IEA; ISO
- Tgoln1 (trans-golgi network protein): located in, IDA PMID:26582200
- Rftn1 (raftlin lipid raft linker 1): located in, IEA; ISO PMID:21266579
- Arrdc3 (arrestin domain containing 3): is active in, IBA | located in, ISO; ISS; IEA
- Rab3a (RAB3A, member RAS oncogene family): is active in, IBA | located in, IDA (part of liver) PMID:11182090
- Rab5a (RAB5A, member RAS oncogene family): located in, IDA PMID:18794329; IDA PMID:22783020; IDA PMID:25568335; ISO
- Traf3 (TNF receptor-associated factor 3): is active in, IEA; ISO | located in, EXP PMID:19898473; IEA
- Cyth2 (cytohesin 2): is active in, IDA PMID:30151872
- Itsn1 (intersectin 1 (SH3 domain protein 1A)): located in, EXP PMID:16914641; IEA
- Tlr9 (toll-like receptor 9): located in, IDA PMID:18305481; IDA PMID:20847273; EXP PMID:25917084; IEA
- Ehd1 (EH-domain containing 1): located in, IDA PMID:15247266
- Egfr (epidermal growth factor receptor): colocalizes with, ISO | located in, ISS; IEA; ISO
- Ap1ar (adaptor-related protein complex 1 associated regulatory protein): is active in, IBA | located in, IDA PMID:22689987
- Hmgb1 (high mobility group box 1): located in, EXP PMID:19890330; IEA
- Ubr4 (ubiquitin protein ligase E3 component n-recognin 4): located in, IDA PMID:30111582; IEA
- Atp6v1e1 (ATPase, H+ transporting, lysosomal V1 subunit E1): located in, IDA PMID:16177003
- Vti1a (vesicle transport through interaction with t-SNAREs 1A): located in, ISS (part of brain)
- Cd164 (CD164 antigen): located in, ISS; ISO; IEA
- Chmp2b (charged multivesicular body protein 2B): colocalizes with, IEA; ISO
- M6pr (mannose-6-phosphate receptor, cation dependent): located in, IEA; ISO PMID:15078902
- Vps26c (VPS26 endosomal protein sorting factor C): is active in, IBA | located in, ISS; IEA
- Cts7 (cathepsin 7): located in, IDA (part of trophoblast giant cell) PMID:18776147; IEA
- Igf2r (insulin-like growth factor 2 receptor): located in, ISO; IEA; ISO PMID:15078902
- Tgfb2 (transforming growth factor, beta 2): located in, IDA PMID:21266196
- Tlr7 (toll-like receptor 7): located in, IDA PMID:18305481
- Tjap1 (tight junction associated protein 1): located in, IDA PMID:22841714
- Atp8a2 (ATPase, aminophospholipid transporter-like, class I, type 8A, member 2): located in, IDA PMID:24413176
- Rab4a (RAB4A, member RAS oncogene family): located in, IDA PMID:11172003
- Plekhf1 (pleckstrin homology and FYVE domain containing 1): colocalizes with, IEA; ISO
- Bace1 (beta-site APP cleaving enzyme 1): is active in, IBA | located in, IDA PMID:19074428; ISS; IEA; ISO
- Ntrk2 (neurotrophic tyrosine kinase, receptor, type 2): located in, IDA (part of neuron; part of hippocampus) PMID:24035762
- Creg1 (cellular repressor of E1A-stimulated genes 1): located in, IDA PMID:33966596; IEA
- Bin1 (bridging integrator 1): located in, EXP PMID:12668730; IEA
- Rabep1 (rabaptin, RAB GTPase binding effector protein 1): is active in, IBA | located in, IDA PMID:12890772; IEA; ISO
- Ubxn6 (UBX domain protein 6): located in, ISO | part of, IEA
- Unc93b1 (unc-93 homolog B1, TLR signaling regulator): is active in, IBA | located in, IDA PMID:18305481; IEA; ISO
- Arpc2 (actin related protein 2/3 complex, subunit 2): located in, IDA PMID:22689987
- Clcn3 (chloride channel, voltage-sensitive 3): located in, IDA (part of liver) PMID:11182090
- Steap2 (six transmembrane epithelial antigen of prostate 2): is active in, IBA | located in, IDA PMID:16609065
- Lamp1 (lysosomal-associated membrane protein 1): located in, IDA (part of liver) PMID:10787428; IDA (part of liver) PMID:11182090; IDA PMID:31637311
- Slc11a2 (solute carrier family 11 (proton-coupled divalent metal ion transporters), member 2): located in, IDA PMID:16227996
- Tbc1d12 (TBC1D12: TBC1 domain family, member 12): located in, EXP PMID:28384198; IEA; ISO
- Clcn5 (chloride channel, voltage-sensitive 5): located in, IDA (part of preameloblast) PMID:25008349; ISO
- Abcb6 (ATP-binding cassette, sub-family B member 6): located in, IDA PMID:23519333
- Bace2 (beta-site APP-cleaving enzyme 2): is active in, IBA | located in, ISS; IEA
- Kcnk1 (potassium channel, subfamily K, member 1): located in, IDA PMID:15540117
- Ackr5 (atypical chemokine receptor 5): is active in, IBA | located in, IDA PMID:37554323; ISO
- Steap4 (STEAP family member 4): is active in, IBA | located in, IDA PMID:16609065
- Stard3 (StAR related lipid transfer domain containing 3): located in, IDA PMID:23028046; IEA; ISO
- Tnk2 (tyrosine kinase, non-receptor, 2): located in, IDA PMID:17182860; IEA
- Bloc1s6 (biogenesis of lysosomal organelles complex-1, subunit 6, pallidin): is active in, IDA PMID:30151872 | located in, IDA PMID:10610180
- Ticam1 (TIR domain containing adaptor molecule 1): is active in, IBA; IEA; ISO
- Rab7 (RAB7, member RAS oncogene family): located in, IDA PMID:26582200
- Trf (transferrin): located in, IDA PMID:15247266; IDA PMID:16227996; IDA PMID:18477453; IDA PMID:23303939; 1 more
- Tmem184a (transmembrane protein 184a): located in, IDA PMID:18321981; EXP PMID:19097053; IEA
- Nsg1 (neuron specific gene family member 1): located in, IDA (part of neuron) PMID:19063943; ISS; ISO; IEA
- Steap1 (six transmembrane epithelial antigen of the prostate 1): is active in, IBA | located in, IDA PMID:16609065
- Vps4b (vacuolar protein sorting 4B): is active in, IBA | located in, IEA; ISO PMID:11563910
- Ldlr (low density lipoprotein receptor): located in, IDA PMID:12746448
- Ociad1 (OCIA domain containing 1): is active in, IBA | located in, IDA PMID:23972987; IEA
- Lrp2 (low density lipoprotein receptor-related protein 2): located in, IDA PMID:10766831; IDA PMID:12815097; ISO; IEA
- Rnf112 (ring finger protein 112): located in, IDA PMID:26212327; IEA
- Washc1 (WASH complex subunit 1): located in, IDA PMID:26965651
- Atp6v0b (ATPase, H+ transporting, lysosomal V0 subunit B): located in, IDA PMID:11675001
- Vps26a (VPS26 retromer complex component A): is active in, IBA | located in, IDA PMID:15078902; IEA; ISO
- Fkbp15 (FK506 binding protein 15): located in, IDA PMID:27390154
- Ctse (cathepsin E): is active in, IBA | located in, IDA PMID:1601038; IEA; ISO
- Vps16 (VSP16 CORVET/HOPS core subunit): is active in, IBA | located in, ISO; IEA
- Slc9a6 (solute carrier family 9 (sodium/hydrogen exchanger), member 6): located in, IDA PMID:24035762
- Snx17 (sorting nexin 17): located in, IPI with Ldlr PMID:12169628; IEA; ISO; ISO PMID:23382219
- Washc5 (WASH complex subunit 5): is active in, IBA | located in, IDA PMID:20923837; IEA
- Ptp4a1 (protein tyrosine phosphatase 4a1): located in, TAS PMID:12782572
- Vma22 (vacuolar ATPase assembly factor VMA22): located in, EXP PMID:16378758; IEA
- Npc1 (NPC intracellular cholesterol transporter 1): located in, IDA (part of fibroblast) PMID:10787428; IDA (part of liver) PMID:10787428; IDA PMID:16757520
- Abcg4 (ATP binding cassette subfamily G member 4): located in, IDA PMID:17916878
- Agtr1a (angiotensin II receptor, type 1a): located in, IDA PMID:14718562
- Atg9a (autophagy related 9A): located in, IEA; ISO PMID:23093945
- Prss16 (serine protease 16 (thymus)): is active in, IBA | located in, IDA (part of cortical thymic epithelial cell) PMID:10527559; IEA; ISO
- Tgfbr1 (transforming growth factor, beta receptor I): located in, IDA PMID:21266196; IEA; ISO
- Slc39a4 (solute carrier family 39 (zinc transporter), member 4): located in, IDA PMID:14612438
- Nox1 (NADPH oxidase 1): located in, IMP (part of fibroblast) PMID:18397177
- Appl1 (adaptor protein, phosphotyrosine interaction, PH domain and leucine zipper containing 1): located in, IDA PMID:25568335; IDA PMID:27219021; IEA; ISO
- Astn1 (astrotactin 1): is active in, IBA | located in, IDA PMID:20573900; IEA
- Snx27 (sorting nexin family member 27): located in, IDA PMID:23382219
- Commd1 (COMM domain containing 1): is active in, IBA | located in, IDA PMID:26965651
- Steap3 (STEAP family member 3): is active in, IBA | located in, IDA PMID:16227996
- Myo1d (myosin ID): located in, ISS
- Eea1: located in, IDA PMID:12890772; IDA PMID:14718562; IDA PMID:16923123; IDA PMID:24239381; 1 more
- Gp2 (glycoprotein 2 zymogen granule membrane): located in, IDA PMID:19907495; IEA; ISO
- Washc4 (WASH complex subunit 4): is active in, IBA | located in, IDA PMID:20923837; ISO; IEA
- Tlr13 (toll-like receptor 13): located in, IDA PMID:22896636
- Abcg1 (ATP binding cassette subfamily G member 1): located in, IDA PMID:17916878
- Cpne6 (copine VI): located in, EXP PMID:21087455; IEA
- Snx6 (sorting nexin 6): is active in, IBA | located in, ISO; IEA
- Arf6 (ARF GTPase 6): located in, IDA PMID:16751103; TAS PMID:8947846; ISS; IEA; 1 more
- Stx7 (syntaxin 7): located in, IDA PMID:19549681; ISO; IEA
- Cyba (cytochrome b-245, alpha polypeptide): located in, IDA (part of colon epithelial cell) PMID:24185898
- Rd3 (retinal degeneration 3): located in, EXP PMID:21078983; IEA
- Snx25 (sorting nexin 25): is active in, IBA | located in, IDA PMID:21266196
- Scoc (short coiled-coil protein): colocalizes with, ISO
- Slc2a4 (solute carrier family 2 (facilitated glucose transporter), member 4): located in, IDA (part of adipocyte) PMID:15247266; ISO; IEA
- Ticam2 (TIR domain containing adaptor molecule 2): is active in, IBA; ISO | located in, IDA PMID:18297073
- Cdkn1b (cyclin dependent kinase inhibitor 1B): located in, EXP PMID:20228253; IEA
- Astn2 (astrotactin 2): is active in, IBA | located in, IDA PMID:20573900
- Snx1 (sorting nexin 1): located in, IDA PMID:15078902; ISO
- Atp6v0a4 (ATPase, H+ transporting, lysosomal V0 subunit A4): located in, IDA PMID:16177003
- Lrrk2 (leucine-rich repeat kinase 2): located in, IDA PMID:17120249; IEA
- Cubn (cubilin): located in, IDA PMID:10766831; IDA PMID:12815097; ISS; IEA; 1 more
- Vps35 (VPS35 retromer complex component): located in, IDA PMID:26965651; ISS; IEA; ISO
- Wdr72 (WD repeat domain 72): located in, IDA PMID:25008349
- Cd300ld3 (CD300 molecule like family member D3): located in, IDA (part of macrophage) PMID:21940676

Genes annotated directly: located in, ISO (49):
- Adcy5 (adenylate cyclase 5)
- Adcy6 (adenylate cyclase 6)
- Adcyap1r1 (adenylate cyclase activating polypeptide 1 receptor 1)
- Adrb2 (adrenergic receptor, beta 2)
- Agap2 (ArfGAP with GTPase domain, ankyrin repeat and PH domain 2)
- Apoe (apolipoprotein E)
- App (amyloid beta precursor protein)
- Arhgap27 (Rho GTPase activating protein 27)
- Arpc5 (actin related protein 2/3 complex, subunit 5)
- Arrb1 (arrestin, beta 1)
- Arrb2 (arrestin, beta 2)
- Atp1a1 (ATPase, Na+/K+ transporting, alpha 1 polypeptide)
- Bsg (basigin)
- Cckar (cholecystokinin A receptor)
- Ccr3 (C-C motif chemokine receptor 3)
- Chmp4b (charged multivesicular body protein 4B)
- Cln3 (CLN3 lysosomal/endosomal transmembrane protein, battenin)
- Clta (clathrin light chain A)
- Cxcr4 (C-X-C motif chemokine receptor 4)
- Dgkh (diacylglycerol kinase, eta)
- Dysf (dysferlin)
- Exoc4 (exocyst complex component 4)
- Gcgr (glucagon receptor)
- Git1 (GIT ArfGAP 1)
- Gja1 (gap junction protein, alpha 1)
- Gnas (GNAS complex locus)
- Grb14 (growth factor receptor bound protein 14)
- Hpse (heparanase)
- Kcna2 (potassium voltage-gated channel, shaker-related subfamily, member 2)
- L1cam (L1 cell adhesion molecule)
- Lhcgr (luteinizing hormone/choriogonadotropin receptor)
- Lrp1 (low density lipoprotein receptor-related protein 1)
- Mamdc4 (MAM domain containing 4)
- Marchf1 (membrane associated ring-CH-type finger 1)
- Ms4a2 (membrane-spanning 4-domains, subfamily A, member 2)
- Myh9 (myosin, heavy polypeptide 9, non-muscle)
- Myo6 (myosin VI)
- Pak3 (p21 (RAC1) activated kinase 3)
- Picalm (phosphatidylinositol binding clathrin assembly protein)
- Ptprf (protein tyrosine phosphatase receptor type F)
- Rps6kc1 (ribosomal protein S6 kinase C1)
- Sec31a (SEC31 homolog A, COPII coat complex component)
- Slc2a2 (solute carrier family 2 (facilitated glucose transporter), member 2)
- Slc34a1 (solute carrier family 34 (sodium phosphate), member 1)
- Slc6a5 (solute carrier family 6 (neurotransmitter transporter, glycine), member 5)
- Snap25 (synaptosomal-associated protein 25)
- Sptbn2 (spectrin beta, non-erythrocytic 2)
- Syt3 (synaptotagmin III)
- Washc2 (WASH complex subunit 2)

Genes annotated directly: located in, ISS; IEA; ISO (36):
- Abca1 (ATP-binding cassette, sub-family A member 1)
- Abcb11 (ATP-binding cassette, sub-family B member 11)
- Ackr3 (atypical chemokine receptor 3)
- Birc6 (baculoviral IAP repeat-containing 6)
- Cav1 (caveolin 1, caveolae protein)
- Ccdc120 (coiled-coil domain containing 120)
- Cdh1 (cadherin 1)
- Dnm2 (dynamin 2)
- Ecpas (Ecm29 proteasome adaptor and scaffold)
- Entr1
- Flot1 (flotillin 1)
- Flot2 (flotillin 2)
- Folr1 (folate receptor alpha)
- Gfra1 (glial cell line derived neurotrophic factor family receptor alpha 1)
- Grap2 (GRB2-related adaptor protein 2)
- Grb2 (growth factor receptor bound protein 2)
- Laptm4b (lysosomal-associated protein transmembrane 4B)
- Lpar1 (lysophosphatidic acid receptor 1)
- Magel2 (MAGE family member L2)
- Ociad2 (OCIA domain containing 2)
- Ocrl (OCRL, inositol polyphosphate-5-phosphatase)
- Pkn1 (protein kinase N1)
- Prkci (protein kinase C, iota)
- Ptprn (protein tyrosine phosphatase receptor type N)
- Rab10 (RAB10, member RAS oncogene family)
- Rab11fip3 (RAB11 family interacting protein 3 (class II))
- Rab11fip4 (RAB11 family interacting protein 4 (class II))
- Rab35 (RAB35, member RAS oncogene family)
- Rassf9 (Ras association (RalGDS/AF-6) domain family (N-terminal) member 9)
- Sorl1 (sortilin-related receptor, LDLR class A repeats-containing)
- Tnfaip1 (tumor necrosis factor, alpha-induced protein 1 (endothelial))
- Tollip (toll interacting protein)
- Trak1 (trafficking protein, kinesin binding 1)
- Trim27 (tripartite motif-containing 27)
- Ubap1 (ubiquitin-associated protein 1)
- Wdfy2 (WD repeat and FYVE domain containing 2)

Genes annotated directly: located in, IEA; ISO (55):
- Ace (angiotensin I converting enzyme)
- Ankfy1 (ankyrin repeat and FYVE domain containing 1)
- Anxa1 (annexin A1)
- Anxa2 (annexin A2)
- Appl2 (adaptor protein, phosphotyrosine interaction, PH domain and leucine zipper containing 2)
- Avpr1a (arginine vasopressin receptor 1A)
- Avpr2 (arginine vasopressin receptor 2)
- Bdkrb2 (bradykinin receptor, beta 2)
- Bet1l (Bet1 golgi vesicular membrane trafficking protein like)
- Calcrl (calcitonin receptor-like)
- Cblif (cobalamin binding intrinsic factor)
- Cdk2 (cyclin dependent kinase 2)
- Cltc (clathrin heavy chain)
- Cst7 (cystatin F (leukocystatin))
- Dgkq (diacylglycerol kinase, theta)
- Ece1 (endothelin converting enzyme 1)
- Ezr (ezrin)
- Gigyf2 (GRB10 interacting GYF protein 2)
- Golph3 (golgi phosphoprotein 3)
- Gpr135 (G protein-coupled receptor 135)
- Gpr15 (G protein-coupled receptor 15)
- Grn (granulin)
- Hgs (HGF-regulated tyrosine kinase substrate)
- Kdr (kinase insert domain protein receptor)
- Leprot (leptin receptor overlapping transcript)
- Mlc1 (megalencephalic leukoencephalopathy with subcortical cysts 1 homolog (human))
- Osbpl1a (oxysterol binding protein-like 1A)
- Pdcd6 (programmed cell death 6)
- Prkcz (protein kinase C, zeta)
- Rab21 (RAB21, member RAS oncogene family)
- Rab5b (RAB5B, member RAS oncogene family)
- Rab5c (RAB5C, member RAS oncogene family)
- Rhoa (ras homolog family member A)
- Rnf13 (ring finger protein 13)
- Rnf167 (ring finger protein 167)
- Rnf32 (ring finger protein 32)
- Rufy1 (RUN and FYVE domain containing 1)
- Slc26a7 (solute carrier family 26, member 7)
- Slc46a1 (solute carrier family 46, member 1)
- Smpd1 (sphingomyelin phosphodiesterase 1, acid lysosomal)
- Snx2 (sorting nexin 2)
- Stard3nl (STARD3 N-terminal like)
- Sting1 (stimulator of interferon response cGAMP interactor 1)
- Stx4a (syntaxin 4A (placental))
- Stx8 (syntaxin 8)
- Sytl4 (synaptotagmin-like 4)
- Tmem106b (transmembrane protein 106B)
- Tmem192 (transmembrane protein 192)
- Vipas39 (VPS33B interacting protein, apical-basolateral polarity regulator, spe-39 homolog)
- Vopp1 (vesicular, overexpressed in cancer, prosurvival protein 1)
- Vps33b (vacuolar protein sorting 33B)
- Vps36 (vacuolar protein sorting 36)
- Vps37b (vacuolar protein sorting 37B)
- Ykt6 (YKT6 v-SNARE homolog (S. cerevisiae))
- Znrf1 (zinc and ring finger 1)

Genes annotated directly: located in, IEA (28):
- Gapvd1 (GTPase activating protein and VPS9 domains 1)
- Vps8 (VPS8 CORVET complex subunit)
- Mvb12b (multivesicular body subunit 12B)
- Fgfr4 (fibroblast growth factor receptor 4)
- Mib2 (mindbomb E3 ubiquitin protein ligase 2)
- Pcsk9 (proprotein convertase subtilisin/kexin type 9)
- Sla (src-like adaptor)
- Tbc1d14 (TBC1 domain family, member 14)
- Chmp1b (charged multivesicular body protein 1B)
- Chmp3 (charged multivesicular body protein 3)
- Atp7a (ATPase, copper transporting, alpha polypeptide)
- Arfgef2 (ARF guanine nucleotide exchange factor 2)
- Arap1 (ArfGAP with RhoGAP domain, ankyrin repeat and PH domain 1)
- Dcstamp (dendrocyte expressed seven transmembrane protein)
- Vamp4 (vesicle-associated membrane protein 4)
- Gpc1 (glypican 1)
- Zfyve21 (zinc finger, FYVE domain containing 21)
- Atp6v0d1 (ATPase, H+ transporting, lysosomal V0 subunit D1)
- Stmn2 (stathmin-like 2)
- Ehbp1 (EH domain binding protein 1)
- Snx4 (sorting nexin 4)
- Flt1 (FMS-like tyrosine kinase 1)
- Ehbp1l1 (EH domain binding protein 1-like 1)
- Mvb12a (multivesicular body subunit 12A)
- Clec18a (C-type lectin domain family 18, member A)
- Fyco1 (FYVE and coiled-coil domain containing 1)
- Cts8 (cathepsin 8)
- Chmp1b2 (charged multivesicular body protein 1B2)

Genes annotated directly: is active in, IBA (41):
Arrdc5, Atp9a, Atp9b, Clint1, Dop1a, Dop1b, Enthd1, Epn1, Epn2, Epn3, Pacsin1, Pacsin2, Pacsin3, Pdcd6ip, Pi4k2b, Pik3c3, Rab12, Rab13, Rab17, Rab24, Rab26, Rab33a, Rab33b, Rab37, Rab3b,
Rab3c, Rab3d, Rab40b, Rab40c, Rab8a, Rab8b, Snx10, Snx32, Stambp, Stambpl1, Tom1l2, Uvrag, Vamp7, Vamp9, Vps18, Vps26b

Genes annotated directly: located in, ISO; IEA (12):
Arrdc4, Arsa, Atp1a2, Atp6v0d2, Ccr5, Fshr, Insr, Kcnj11, Lamp2, Slc6a9, Tsg101, Vps28

Genes annotated directly: located in, ISS; IEA (5):
- Wipi1 (WD repeat domain, phosphoinositide interacting 1)
- S1pr1 (sphingosine-1-phosphate receptor 1)
- Cd74 (CD74 antigen (invariant polypeptide of major histocompatibility complex, class II antigen-associated))
- Ccdc22 (coiled-coil domain containing 22)
- Oprm1 (opioid receptor, mu 1)

Genes annotated directly: located in, ISS; ISO (6):
- Abca2 (ATP-binding cassette, sub-family A member 2)
- Kif16b (kinesin family member 16B)
- Marchf3 (membrane associated ring-CH-type finger 3)
- Marchf8 (membrane associated ring-CH-type finger 8)
- Nsg2 (neuron specific gene family member 2)
- Thsd1 (thrombospondin, type I, domain 1)

Genes annotated directly: is active in, IBA | located in, ISS; IEA; ISO (13):
Lrpap1 Pi4k2a Vps35l Clvs2 Ptpn23 Tom1 Tmem175 C9orf72 Gpr61 Clvs1 Gpr62 Exph5 Snx11

Genes annotated directly: is active in, IBA | located in, IEA; ISO (6):
Vps29 Tom1l1 Rab11fip2 Vps4a Vps11 Snx5

GO term: endosome
A vacuole to which materials ingested by endocytosis are delivered.
Identifier: GO:0005768
Parent terms: is a cytoplasmic vesicle; part of endomembrane system
Child terms with annotated genes: early endosome (462); late endosome (334); endosome membrane (538); endosome lumen (15); CORVET complex (7); endolysosome (19); ESCRT complex (29); pinosome (8); recycling endosome (214); tubular endosome (5); sorting endosome (5); presynaptic endosome (12); postsynaptic endosome (26); endosomal intralumenal vesicle (8); TRAPPII protein complex (11)
